microRNA set: Clear cell renal cell cancer
Species: Homo sapiens
Database: miEAA, MNDR precursor

microRNAs (3):
- hsa-mir-155
- hsa-mir-206
- hsa-mir-34a
